Relations of Homo sapiens CAMK1 in curated interaction databases, through Pathway Commons

CAMK1 interacts with ACTR1B (IntAct/BioGRID) [PMID 32707033]; AK2 (IntAct/BioGRID) [PMID 32707033]; APBA1 (BioGRID) [PMID 33961781]; APP (BioGRID) [PMID 21832049]; ARAF (IntAct/BioGRID) [PMID 32707033]; ATF1 (HPRD) [PMID 8384217]; ATXN1 (IntAct/BioGRID) [PMID 32296183, 32814053]; BCKDK (IntAct/BioGRID) [PMID 32707033]; BLK (BioGRID) [PMID 26186194, 33961781]; BMT2 (BioGRID) [PMID 33961781]; BOLA2 (IntAct) [PMID 32707033]; BOLA2B (IntAct) [PMID 32707033]; BTNL9 (BioGRID) [PMID 33961781]; C19orf38 (BioGRID) [PMID 33961781]; CALM1 (DIP/BioGRID/HPRD) [PMID 7559563, 20668654, 33961781, 35271311]; CALM2 (IntAct/DIP/BioGRID/HPRD) [PMID 7559563, 20668654, 33961781, 35271311]; CALM3 (DIP/BioGRID/HPRD) [PMID 7559563, 20668654, 33961781, 35271311]; CALML3 (BioGRID) [PMID 33961781]; CAMK1D (IntAct/BioGRID) [PMID 26186194, 28514442, 32707033, 33961781]; CAMK1G (IntAct/BioGRID) [PMID 32707033]; CAMKK1 (IntAct/BioGRID/HPRD) [PMID 10187789, 32707033]; CAMKK2 (BioGRID/HPRD) [PMID 10187789, 11395482]; CANX (IntAct/BioGRID) [PMID 32707033]; CCDC106 (IntAct/BioGRID) [PMID 26186194, 28514442, 33961781]; CCND1 (BioGRID) [PMID 23707388].
CAMK1 interacts with CCNF (BioGRID) [PMID 36114006]; CDK14 (IntAct/BioGRID) [PMID 23602568]; CDK4 (BioGRID) [PMID 23707388]; CDKN1B (BioGRID) [PMID 23707388]; CDO1 (IntAct/BioGRID) [PMID 28514442, 33961781]; CER1 (BioGRID) [PMID 26186194, 33961781]; CFTR (IntAct) [PMID 36012204]; CGB2 (IntAct/BioGRID) [PMID 28514442, 33961781]; COMTD1 (BioGRID) [PMID 33961781]; CPSF6 (IntAct/BioGRID) [PMID 32707033]; CUL3 (BioGRID) [PMID 35563538]; DKC1 (IntAct/BioGRID) [PMID 32707033]; EEF1AKMT3 (BioGRID) [PMID 33961781]; EIF4G3 (HPRD) [PMID 14507913]; EPHA1 (IntAct/BioGRID) [PMID 28514442, 33961781]; FAM153B (IntAct/BioGRID) [PMID 28514442]; FAM153CP (BioGRID) [PMID 33961781]; FBXO7 (BioGRID) [PMID 27503909]; FPR1 (BioGRID) [PMID 33961781]; GAPDH (HPRD) [PMID 15680915]; GCGR (BioGRID) [PMID 33961781]; GCM1 (BioGRID) [PMID 21791615]; GLRX3 (IntAct/BioGRID) [PMID 32707033]; GPR17 (BioGRID) [PMID 33961781]; GYPA (BioGRID) [PMID 33961781].
CAMK1 interacts with HDAC4 (BioGRID) [PMID 16767219]; HDAC5 (BioGRID/HPRD) [PMID 15367659, 16767219]; HDAC9 (BioGRID) [PMID 15166223]; HSPB1 (IntAct/BioGRID) [PMID 25277244]; HTR2C (BioGRID) [PMID 33961781]; HTT (IntAct) [PMID 32814053]; HUNK (IntAct) [PMID 35914814]; IL16 (IntAct/BioGRID) [PMID 28514442, 32296183, 33961781]; KIF20A (BioGRID) [PMID 33961781]; KITLG (BioGRID) [PMID 33961781]; MAP10 (BioGRID) [PMID 33961781]; MARK2 (BioGRID) [PMID 17442826]; MOGS (IntAct/BioGRID) [PMID 32707033]; MYO9B (IntAct/BioGRID) [PMID 32707033]; NAF1 (IntAct/BioGRID) [PMID 32707033]; NLN (IntAct/BioGRID) [PMID 32707033]; NOS1 (HPRD) [PMID 10400690]; NUMA1 (BioGRID) [PMID 35271311]; NUP210 (IntAct/BioGRID) [PMID 32707033]; P2RY10 (BioGRID) [PMID 33961781]; PHF19 (IntAct/BioGRID) [PMID 28514442, 33961781]; PIK3R3 (IntAct/BioGRID) [PMID 25814554]; PLA2G2D (BioGRID) [PMID 33961781]; PNKD (IntAct/BioGRID) [PMID 26186194, 28514442]; PPME1 (BioGRID) [PMID 24841198].
CAMK1 interacts with PPP2CA (BioGRID) [PMID 24841198]; PSMA5 (IntAct/BioGRID) [PMID 32707033]; PSMD12 (IntAct/BioGRID) [PMID 32707033]; PSMD14 (IntAct/BioGRID) [PMID 32707033]; PSMD6 (IntAct/BioGRID) [PMID 32707033]; PTH1R (BioGRID) [PMID 33961781]; PTPN6 (IntAct/DIP) [PMID 25915125]; QKI (BioGRID) [PMID 33961781]; QPCTL (IntAct/BioGRID) [PMID 32707033]; SEC16A (IntAct/BioGRID) [PMID 32707033]; SMCHD1 (BioGRID) [PMID 33961781]; SNRPB2 (IntAct/BioGRID) [PMID 32707033]; SRSF2 (BioGRID) [PMID 33961781]; ST6GALNAC3 (IntAct/BioGRID) [PMID 26186194, 28514442, 33961781]; SYN1 (HPRD) [PMID 10571231]; TAFA3 (IntAct/BioGRID) [PMID 28514442, 33961781]; TMPO (IntAct/BioGRID) [PMID 32707033]; TRIM67 (BioGRID) [PMID 36215168]; UBE3C (IntAct/BioGRID) [PMID 32707033].